Organism: Homo sapiens
Source: Enrichr library Rummagene kinases
Set type: gene sets mined from supplementary tables of open-access papers
Resource: https://rummagene.com/

Genes (523):
A2M, ABCA7, ABRA, ACER2, ACTB, ACTG1, ADAM12, ADAMTS2, ADAMTS20, ADAMTS7, ADCY3, ADGRE2, ADGRE5, ADH1A, ADH1B, ADH1C, ADORA2B, ADRB1, AFAP1, AKAP9, AKR1A1, AKR1B1, ALG3, ALPK2, ALS2CL,
ANXA1, AP1S2, APOBEC2, APOD, APOE, ARFGAP3, ARHGAP22, ARHGAP6, ARHGDIA, ARHGEF3, ARPC1B, ARRB2, ARRDC1, ASAP3, ASB10, ASIC3, ATP2B4, ATP2C2, ATP5ME, AUP1, B2M, B4GALNT3, BANK1, BCAM, BCKDK,
BCL11A, BCL3, BCL6, BCORL1, BGN, BHLHE40, BLVRB, BMP7, BSG, C1R, C3, C7, CA11, CA14, CACNB2, CALN1, CAMK4, CAPN1, CAVIN3, CBX6, CC2D1A, CCDC13, CCDC179, CCDC3, CCDC9B,
CCL2, CCND3, CD151, CD38, CD63, CDCA2, CDH18, CDH26, CDH4, CDS1, CELF4, CELF5, CELSR1, CENPT, CEP85L, CERS4, CES2, CFAP100, CFAP161, CFAP92, CFD, CFL1, CFTR, CHDH, CHPF,
CHRM3, CLDND1, CLEC2D, CLNK, CNN1, CNPY4, CNTN6, CNTNAP2, CNTNAP3, CNTNAP3B, CNTNAP3C, CNTNAP5, COASY, COCH, COL15A1, COL25A1, COL5A3, COL6A1, COL6A2, CORIN, CORO6, COX7B2, COXFA4L2, CPHXL, CPHXL2,
CPNE5, CPS1, CPTP, CR1, CR1L, CREB3L1, CRIP2, CSMD1, CXADR, CYBA, CYP2E1, CYRIA, DCDC2, DCN, DDX39A, DEPP1, DGKA, DGKI, DNAH11, DNAH2, DNAH3, DNAH5, DNM1, DOCK3, DPP10,
DUSP1, DUSP2, DUSP22, EDA, EDARADD, EDF1, EDNRB, EEF2K, EFHC2, EGF, EIF5A, EIF5AL1, ELF3, EML1, EMP3, ENO3, ENO4, EPHA6, EPHB1, EPHX1, ETNPPL, ETS2, ETV6, EVA1A, FADS2,
FAM120C, FAM171A1, FAM219B, FAM43A, FAM50A, FBN1, FBXO44, FBXO47, FBXW8, FER1L6, FHL2, FLOT1, FLOT2, FLT3, FMNL2, FN1, FOS, FOXM1, FPGS, FTL, G0S2, GABRR1, GALNTL6, GEM, GGT5,
GIMAP8, GMEB1, GNG11, GPAA1, GPC1, GPD2, GPI, GPX3, GRAMD1A, GRB7, GRID1, GRK5, GUCY1A2, H1-0, H1-2, H2BC5, H4C1, H4C11, H4C12, H4C13, H4C14, H4C15, H4C16, H4C2, H4C3,
H4C4, H4C5, H4C6, H4C8, H4C9, HCFC1R1, HCK, HDAC5, HEATR5B, HECW1, HEY2, HGSNAT, HID1, HIGD1B, HMG20B, HRH2, HSDL1, HSPA1A, HSPB1, HSPB6, HSPB7, HTRA3, IDH2, IDO1, IER5L,
IFITM2, IFITM3, IGFBP4, IL17RB, IL1RAPL2, INHA, IQGAP2, IRF2, IRF2BPL, ISG15, ISOC1, ITGA3, ITGB6, ITPKB, JUNB, KAZN, KCNE1, KCNJ5, KIAA1549L, KIF26B, KLF6, KLHDC8B, KLHL41, KNG1, LAMA5,
LARP6, LDHA, LGALS3BP, LINGO2, LMNA, LMO1, LNPK, LOXL1, LOXL2, LPCAT4, LRATD1, LRGUK, LRP1, LRP10, LRRC10, LRRC66, LRRTM4, LTBP2, LZTFL1, MAGIX, MAN1C1, MANEA, MAP2K1, MAP2K6, MAP3K14,
MAPKAPK3, MARCHF11, MCTP2, MED22, MEIS1, MGP, MGST1, MID1IP1, MME, MMP15, MRPL28, MS4A13, MTA1, MTCH1, MTHFR, MVP, MYDGF, MYL3, MYL6, MYO1E, MYO9B, NALF1, NECTIN2, NETO2, NEURL1,
NFE2L3, NIN, NIPAL1, NKX2-5, NOMO1, NOMO2, NOMO3, NOTCH3, NR4A1, NR4A3, NRSN2, NRXN1, NUDT4, OPCML, OSBPL8, PAQR5, PCDH11X, PCDH11Y, PCDHB15, PCYT1A, PDE1C, PDGFRB, PDIA5, PES1, PEX5L,
PFKM, PFN1, PIAS3, PITPNC1, PITPNM2, PKNOX2, PLA2G2A, PLAC9, PLEKHA4, PLEKHA7, PLEKHG2, PLET1, PLN, PLP2, PLTP, PMP22, POR, POU6F1, PPARGC1B, PPP1CA, PPP1R1A, PPP1R1C, PPP1R3C, PPP3CA, PSMA7,
PSMC3, PSME1, PTCH2, PTGER3, PTGIS, PTMA, PTMS, PTP4A3, PYGM, QRFPR, RAB9A, RABAC1, RABGGTA, RAPGEFL1, RASGRP2, RASL11A, RASSF3, RBFOX1, RERG, RHOT2, RIGI, RIPOR2, RNF122, RNF125, RNF220,
ROBO1, ROBO2, RPH3A, RPL13A, RPS14, RPS17, RSU1, RTL8A, RTL8B, RTL8C, RTN4RL1, RUNX1, RUVBL1, RYR3, S100A11, S100A4, S100A6, SACK1A, SBK1, SCART1, SCN10A, SCYL1, SEC14L5, SEC61B, SEL1L3,
SELENOK, SELENOM, SELENOS, SEMA3A, SEMA5A, SERPINE1, SERPINF1, SERPING1, SERPINI2, SERTAD3, SGCB, SH3BGRL3, SHANK2, SHCBP1, SHISA4, SLC12A7, SLC14A1, SLC1A2, SLC25A39, SLC29A1, SLC35B2, SLC35E4, SLC35F1, SLC35F2, SLC4A2,
SLC6A16, SMTNL2, SMYD1, SMYD4, SNRPD2, SPAG16, SPAG7, SPDYE4, SPG7, SPHKAP, SPOCK3, SPON2, SSBP2, SSR4, ST8SIA1, STAT3, STEAP2, STEAP3, STEAP4, STXBP6, SUMF2, SYNM, SYT1, TAGLN2, TAS1R1,
TBX20, TCEA3, TCEAL1, TCEAL9, TCF4, TEAD2, TENM4, TESC, TF, TIMP1, TLL2, TM4SF1, TMEM163, TMEM51, TMEM63B, TMEM65, TMPRSS15, TMSB10, TMSB4X, TNFRSF11B, TNFRSF1A, TNNT2, TOM1, TPM2, TPTE,
TPTE2, TRABD, TRAPPC1, TRIM3, TRIQK, TRMT112, TTLL1, TTYH2, UQCR11, USP26, USP39, VAT1L, VEPH1, VPS35, WFDC10A, WFDC10B, WWC1, YWHAZ, ZBTB45, ZFAND2B, ZFP36L2, ZNF260, ZNF804B

Gene set: PMC9528698-NIHMS1835045-supplement-Supp Table 11 11.Xlsx-Control TTN-Gene TTN
Study: PMC9528698
